Organism: Homo sapiens
Source: Harmonizome dataset Klijn et al., Nat. Biotechnol., 2015 Cell Line Gene CNV Profiles
Set type: cell line
Association: gene-cell line associations by copy number variation of gene across cell lines
Measurement: copy number variation by microarray

High copy number (815):
LRRC4, SND1-IT1, ADIPOQ-AS1, ADIPOQ, KNG1, MIR1248, SNORA4, EIF4A2, SNORA63, SNORA81, SNORD2, RFC4, CEP19, RNU6-42P, INTS4P2, PIGX, LOC441242, CCT6A2P, SNORA22, PAK2, PHF10, C6orf120, LOC729088, DYNLT2, ERMARD,
LOC100288268, DCUN1D1, ZNF92, WDR27, DACT2, LINC00242, ATP11B, LINC00574, LOC154449, SMOC2, GMNC, CAHM, OSTN, PDE10A, SERF1A, GTF2H2B, NAIP, LOC100272216, SMA4, GUSBP15, SMN1, LOC100653061, SERF1B, GUSBP3, SMN2,
GTF2H2C, LOC728093, GTF2H2, GUSBP9, LOC647859, GTF2H2C_2, MIR1913, PMCHL2, OCLN, IL1RAP, TMEM207, AFDN, PEX5L-AS2, SNAR-I, MIR944, SLCO6A1, QKI, THBS2, BDP1, VCAN, PACRG-AS1, MARVELD2, MPC1, LYSMD3, PSMB1,
PDCD2, TBP, C6orf118, RPS6KA2-IT1, TLE4, ZNG1C, FOXD4L3, LINC00473, NUBP1, CLDN16, AFDN-DT, INTS4P1, HGC6.3, DLG1-AS1, LINC00602, CRSP8P, SDIM1, PACRG, DKFZp451B082, NDUFAF2, LOC339059, ERCC8, ELOVL7, PEX5L, RSL1D1,
FXN, BCAR4, SMIM15, TCP10L2, MAMDC2, LOC100289495, GPR31, TBXT, MAMDC2-AS1, SPZ1, LOC644936, PRKACG, GSPT1, LOC441179, LINC01558, KIF25-AS1, KLF9, LINC01023, SMC5-DT, ZC3H7A, SMC5, UQCRC2, RORB, PIP5K1B, APBA1,
TRPM6, GNAQ, DCUN1D3, ALG1, PGM5, GAS1, SFT2D1, PRR18, UNC93A, NPIPB4, HEATR3, TNFRSF17, ERAP2, PTAR1, TLE1, XRCC4, DAPK1, CNEP1R1, GDE1, PCSK5, RRN3P1, CFAP95, CFAP95-DT, ERI2, LOC81691,
ACSM3, TJP2, SPATA31B1P, SPATA31D1, KIF25, TMEM252, LOC100506834, TGFBR1, RASEF, PABIR1, PDZD9, PGM5-AS1, PRKCB, PRUNE2, MIR3680-1, MIR3680-2, SMG1P3, IGSF6, SLC7A5P2, METTL9, LOC100190986, SNX29P1, NPIPB3, OTOA, CDK20,
SEC61B, ALG2, ABHD17B, TMC5, CCP110, LOC729658, SPATA31D5P, SPATA31D3, SPATA31D4, C9orf85, CEMIP2, GNA14, CDH11, UBQLN1, ZFAND5, GCNT1, RFK, RPSAP9, GKAP1, TMC1, IDNK, THUMPD1, MIR583, LOC440173, LOC100129233,
MIR7-1, QNG1, HNRNPK, TTLL2, KIF27, SPATA31C1, LINC02911, LINC00919, PCA3, LINC01504, ENTREP1, PSAT1, TRPM3, RMI1, LOC729995, TCP10L3, LOC494127, RRN3, LOC100288162, CEP78, ATP13A4, SLC28A3, VPS13A, MIR3179-1, MIR3670-2,
MIR3180-1, NPIPA1, MIR3670-1, MIR1972-1, MIR1972-2, EEF2KMT, SPATA31C2, SOX2-OT, PDXDC1, TRIM14, AOPEP, FRMD3, DAPK1-IT1, FANCC, CARNMT1, C9orf40, SPATA31E1, LINC02872, C9orf153, TUT7, ISCA1, NXNL2, OSTF1, MIR24-1, MIR27B,
MIR23B, MIR3074, GDA, LOC389765, CTSL, AGTPBP1, FRMD1, CTSL3P, MIR204, NANS, LOC401286, MIR3180-4, MPV17L, NPIPA5, SPIN1, NR4A3, NTAN1, ANP32B, NMRK1, APOOP5, MRTFB, TBC1D2, CACNG3, VPS13A-AS1, C9orf57,
XPA, CORO2A, LOC729159, LINC01501, FOXB2, FGD3, ATF7IP2, LOC283887, NAA35, ALDH1A1, CEP20, TRMO, HEMGN, MIR2278, MEAK7, FOXE1, MIR4289, ACSM1, TNRC6A, LOC392364, CTSLP8, ARHGAP17, FAM120A, SLC5A11, MIR548AU,
CENPP, LOC554206, IPPK, SNORA84, MIR3651, NOL8, LOC100128361, PHF2, IARS1, LOC286238, HSPE1P22, OGN, OMD, SPTLC1, BICD2, GOLM1, SND1, FBP1, ASPN, FAM120AOS, LINC00475, ADAD2, MIR4670, ECM2, LOC100128076,
MOSMO, MIR4291, RBBP6, LOC400511, MIR3182, ERCC4, CETP, HERPUD1, DIRAS2, CLEC19A, BARX1, FP2234, AUH, MIR3927, LOC100129316, ANKRD19P, ZNF484, SLC38A7, SUSD6, ANXA1, LOC100507103, LOC100129781, CNOT1, SNORA46, NIP7,
SNORA50A, PMFBP1, LOC100289511, TMED6, MIR365A, MIR193B, SRSF5, FBP2, PTPDC1, LOC100293211, LYRM1, ABCD4, FAM30A, ADAM6, ADGRV1, ZFP1, CCDC177, CDH5, VRTN, PLEKHD1, MIR1538, VSX2, ERG28, TERF2, MCCC2,
CCDC85C, LINC00920, TTLL5, LINC02603, SLC10A1, FLVCR2, MIRLET7F1, MIRLET7D, MIRLET7A1, NFIL3, BEGAIN, RBL2, MIR4507, CYB5B, CCNK, NFAT5, WDR20, LOC100506358, LOC728026, LOC100132077, ZNF169, NUTM2F, LOC643802, VAC14-AS1, TMED8,
TGFB3, RTRAF, HSP90AA1, EXOC5, SYNDIG1L, MOK, SETD6, SLC71A2, AP5M1, FAM120A2P, NID2, ISCA2, MIR4709, NPC2, MTSS2, VIPAS39, NOXRED1, SAMD15, AHSA1, LTBP2, OTX2, AREL1, IFT43, YLPM1, GSTZ1,
DYNC1H1, ISM2, ZNF839, VASH1, CDC42BPB, GABARAPL2, OTX2-AS1, ZC3H14, FCF1, NAA30, CINP, PROX2, ANGEL1, LRRC74A, TMEM260, WDR59, PTPN21, AMN, DLL1, ADAT1, TERF2IP, KARS1, SERPINA10, DLST, NUDT7,
LIN52, SPATA7, GPATCH2L, TECPR2, SERPINA6, PNMA1, ZDHHC22, LINC00523, SMOC1, SLIRP, ALKBH1, TDP1, MIDEAS, BTBD7, SNW1, EML5, OTUB2, BATF, TMED10, DDX24, SLC39A9, DCAF5, SLIRP-OT1, ACYP1, MLH3,
ZC2HC1C, MIR4719, ALDH6A1, CIPC, HHIPL1, JDP2, TRAF3, CYP46A1, MIR4309, ANKRD9, SYNE2, LOC100506411, CCDC197, BBOF1, PELI2, FOS, COQ6, NEK9, KIAA0586, EXD2, FUT8-AS1, RPS6KL1, DCAF4, UBR7, CCDC198,
GALC, MIR4505, MIR548H1, EFCAB11, IRF2BPL, TTC8, HISLA, TTC9, PPP2R5C, COX8C, PPP4R4, SPTLC2, SIPA1L1, ENTPD5, SLC8A3, PAPLN, RCOR1, DPF3, GNG2, PPP2R5E, LINC00239, GPR65, MAP3K9, LOC100128075, PTPN3,
DNAL1, LYSET, ERH, LINC01220, PGF, GON7, FAM181A-AS1, EIF2B2, FAM161B, PCNX4, ACOT6, IFI27L1, GPHN, MIR625, ACOT4, ZFYVE1, RAD51B, AKTIP, SNORD56B, ACOT2, ACOT1, DHRS7, MIR4506, FUT8, ASB2,
FAM181A, LOC145474, HEATR4, MOAP1, SNORD14D, SNORD14C, HSPA8, SNORD14E, RAD17, RBM25, PSMC1, NRDE2, ZNF410, LOC100507277, CPSF2, OR4D5, IFI27, DIO3OS, CCDC88C, OR6T1, OR8D4, SGPP1, GOLGA5, ESR2, CCDC196,
LOC100653084, RIOX1, PSEN1, ADAM21P1, RN7SL1, TP63, NUMB, LINC00226, AKAP5, FNTB, MAP4K5, CHGA, LOC100130811, MNAT1, MTHFD1, MIR4706, EIF2S1, TIMM9, RPS29, LOC100134256, IFI27L2, WDR89, MIR4708, TMEM225, LINC01148,
SIX1, ACTN1, DACT1, ATG14, LGMN, TEX21P, MIR1247, DIO3, LINC00221, GPHB5, PLEK2, EXOC3L4, LRRC9, ZBTB25, ZBTB1, COX16, ATP5MJ, MAPK1IP1L, KCNK13, FBXO34, LOC100506476, SOCS4, SYNJ2BP-COX16, OR10S1, GARIN2,
TNFAIP2, TOMM20L, NDUFB1, SYNJ2BP, PTGR2, PPM1A, KCNH5, RTN1, TRMT5, PALS1, FLRT2, VWA5A, PPP1R36, HSPA2, SIX4, FOXN3-AS2, LOC341056, ATXN3, STON2, SLC38A6, PPP1R13B, ZP2, LRR1, FOXN3-AS1, OR8G1,
ATP6V1D, SIX6, RD3L, TRIP11, PPP1R13B-DT, CLMP, NEMF, DNAAF2, MGAT2, TBPL2, ZFYVE21, RPL36AL, CARD17P, KLHDC1, POLE2, OR8G5, GTF2A1, ATL1, KLHDC2, ARID4A, FRMD6-AS2, OR8G2P, PRKCH, BSX, CCR6,
LINC03033, PSMA3-AS1, PSMA3, LOC100506498, OR10G9, OR10G4, CARD18, OR10G8, SEL1L, LOC100506700, RHOJ, GPR68, LOC100506321, MAX, CARD16, RN7SL2, FRMD6-AS1, KTN1-AS1, FRMD6, TRIM9, CALM1, C16orf89, XRCC3, CASP1, ADAM21,
ZFYVE26, KTN1, PTGER2, CDC50B, GCH1, OR10G7, SNORA79, ADAM20P1, WDHD1, MIR4308, LINC00605, DLGAP5, PTGDR, PIGH, SNORA28, CDKL1, LOC100133862, ADAM20, HIF1A, HIF1A-AS2, VAC14, LOC100506731, DDHD1, LOC100506718, CFI,
GPR135, L3HYPDH, TC2N, ARF6, MED6, NRXN3, SERPINA11, ZFP36L1, C14orf39, TMX1, ARG2, SERTAD4BP, RGS6, EIF5, KLC1, VTI1B, DGLUCY, RDH11, RPL13AP3, SYK, LRIT3, RDH12, DMAC2L, NRROS, LOC283588,
L2HGDH, SNAPC1, TSHR, JKAMP, ACTR10, LINC00520, MIR4504, RRH, LOC100506446, GAR1, PCNX1, TXNDC16, CNTNAP4, LGALS3, PLEKHH1, SLC35F4, ERO1A, SAMD4A, COA8, MUSK, MIR5586, FERMT2, CCDC175, TRMT61A, FBLN5,
ZNG1E, FOXD4L5, FOXD4L4, BAG5, CEP128, BMP4, MIR5580, CDKN3, SOS2, TMEM229B, GNPNAT1, SAV1, PYGL, CKB, MIRLET7A2, STYX, MIR100, PSMC6, EGF, LOC100653245, DAAM1, MIR5694, CNIH1, GMFB, PPP4R3A,
CATSPERB, KCNG4, VCPKMT, SNORA11B, FOXN3, GPR137C, MARK3, RPS6KA5, GRIN2A, ABHD12B, SYT16, RNU6-35P, CGRRF1, ALKBH8, ARMH4

Low copy number (760):
PPP1CB, SLC4A1AP, RBKS, MRPL33, SUPT7L, BABAM2-AS1, LOC100505736, FNDC4, GCKR, SPDYA, LOC100505774, HADHB, ADGRF3, SELENOI, HADHA, SPATA31H1, ZNF512, GPN1, CCDC121, MIR4263, BABAM2, GAREM2, DNAJC27, KLF11, CYS1,
GDF7, MYCN, MYCNOS, DCDC2C, ID2, KCNF1, MIR129-1, LOC100506457, ITSN2, LOC100131373, E2F6, GRHL1, LINC00299, KIDINS220, MBOAT2, MATN3, PXDN, LINC00570, FAM228B, TP53I3, FKBP1B, PFN4, SF3B6, FAM228A, LOC100507630,
MIR3681, APOB, POM121, SBDS, TYW1, AKR1B1, MIR4650-1, MSGN1, OSR1, MIR4757, RAB10, LEP, PTRHD1, KCNS3, MYT1L, PDIA6, ATP6V1C2, TAF1B, DTNB, TECPR1, NOL10, STAG3L3, LOC100093631, TRIM74, NCF1B,
NSUN5P2, GTF2IRD2P1, ITGB1BP1, NSUN5, TRIM50, FKBP6, SPDYE7P, MLXIPL, LOC644794, TMEM248, GTF2IRD1P1, RABGEF1, LINC00298, CPSF3, NBAS, NT5C1B, RDH14, NT5C1B-RDH14, ASXL2, LOC100506274, LDAH, MIR593, STRA8, WDR91, SLC13A4,
FAM180A, GALNT17, SMC6, VSNL1, GEN1, SBDSP1, PMS2P4, KCTD7, STAG3L4, TYW1B, LOC493754, IAH1, ADAM17, MIR4650-2, MUC17, CYRIA, MGC27345, DKFZP434F142, TMEM18, CYREN, OCM2, MIR4429, WDCP, RRM2, CASTOR3P,
PMS2P1, SPDYE3, PVRIG, TMEM140, RNASEH1-DT, LOC100506014, RNASEH1, RPS7, ADI1, ALKAL2, MIR3914-1, MIR3914-2, RBM28, YWHAQ, BRI3, LOC100507562, WDR35, LOC650157, MIR3609, TBL2, BCL7B, BAZ1B, FZD9, TRRAP, TMEM130,
MGC72080, MFSD2B, RAD51AP2, DDX1, CALN1, BAIAP2L1, LOC727944, CYP3A5, LOC400940, SILC1, MIR5692A2, MIR5692A1, MIR5692C2, LINC01115, VKORC1L1, ASL, ACP1, GUSB, CRCP, UBXN2A, AKR1B10, AKR1B15, ATAD2B, AUTS2, PUM2,
NCOA1, DNAJC30, BUD23, LMTK2, EIPR1, BHLHA15, LINC01304, NPTX2, LOC100130880, TPO, RNF144A, MYT1L-AS1, LINC00487, CKS2, MIR3153, SLC35B4, LOC100506474, PRRT4, SMURF1, LOC645949, SNTG2, IMPDH1, METTL2B, HILPDA, FZD1,
SH3YL1, CREB3L2, VPS37D, BPGM, MYL10, SH2B2, AZGP1P1, AZGP1, MIR4285, TTC32, ZKSCAN1, DLX6, DLX6-AS1, DLX5, SNORA14A, MIR4651, MTPN, LUZP6, LRATD1, GRASLND, RSAD2, LINC00620, ROCK2, SOX11, CYP3A7-CYP3A51P,
CYP3A7, PILRB, PILRA, GATAD1, CD36, ERVW-1, PEX1, GNAI1, ASNS, CDK14, FAM110C, MIR885, GNAT3, SAMD9, SAMD9L, DNAJC27-AS1, HGF, COL26A1, LRWD1, SEMA3C, STX1A, CALD1, MIR4467, LINC01007, MIR5090,
ALKBH4, PCOLCE, PCOLCE-AS1, FBXO24, LRCH4, MOSPD3, POLR2J, MEPCE, ZCWPW1, PPP1R35, CASD1, SPACDR, TSC22D4, NYAP1, AGFG2, SAP25, ORAI2, BET1, LRGUK, LOC100289561, SPDYE6, LOC100630923, GJC3, PRKRIP1, TRIM4,
UBAP1, LOC100507468, FAM133B, LINC01249, CDK6, RHBDD2, CUX1, MTERF1, MGC16142, RBM48, IFT22, OR2AE1, PEG10, TFR2, CLIP2, CYP3A43, CYP3A4, HEPACAM2, RNU6-10P, CMPK2, VPS50, SGCE, RFC2, WNT2, CLDN3,
BICDL3P, ABHD11, MIR4284, STMP1, ST7-OT3, DGKI, LAT2, MIR590, LHFPL7, MET, CALCR, LHFPL3-AS1, AKAP9, ST7, CYP51A1-AS1, SERPINE1, LRRD1, MIR489, MIR653, ATXN7L1, CYP51A1, TAC1, MIR4652, SEM1, ST7-AS2,
DYNC1I1, TRIM56, UFSP1, SRRT, ACHE, EPO, POP7, GIGYF1, TRIP6, SLC12A9, EPHB4, ZAN, PON2, ASB4, PDK4, SLC25A13, MIR548O, TMEM270, MIR591, ACTL6B, EIF4H, GNB2, LAPTM4A, MAGI2-AS3, LAMB1,
PON1, CACNA2D1, COL1A2, PON3, PPP1R9A, CNOT4, LHFPL3-AS2, LOC100506136, CLDN4, METTL27, DRICH1, ABCB7, LIMK1, STAG3, LAMB4, NUP205, SDHAF3, ST7-AS1, ST7-OT4, TFPI2, GNG11, GNGT1, MAGI2, NRCAM, AGBL3,
NCF4, CAPZA2, ZDHHC8BP, EXOC4, LHFPL3, ANKIB1, LOC100293612, PTN, IFRD1, ID2-AS1, ZSCAN21, ELN, MIR1285-1, SPDYE2B, GTF2IRD1, RASA4, UPK3BL1, RASA4B, SPDYE2, POLR2J3, POLR2J2, GRM3, CAV1, ADAM22, SSUH2,
UBN2, SLC26A3, SRI, STEAP4, TEX47, ASZ1, DLD, DRC1, KRIT1, PCLO, LOC653739, SYPL1, DPY19L2P4, STEAP1, ELAPOR2, NDUFA5, CLDN12, UPB1, GSTT4, GSTTP2, LOC391322, GSTT1, IQUB, STEAP2, LMOD2,
IGLL1, ASB15, ADORA2A-AS1, SLC13A1, CCL24, LOC100507657, TMEM243, DMTF1, CROT, TP53TG1, LOC100505951, LOC100505932, TAS2R16, GUCD1, SNRPD3, DPH3, HYAL6P, HYAL4, WASL, TRMT61B, CHRM2, LOC349160, ABCB4, ABCB1, CABIN1,
TES, ZNF804B, SEMA3E, SRGAP3-AS2, ING3, SPECC1L, RUNDC3B, CES5AP1, OXNAD1, ZNF800, CAV2, IFT172, CFAP69, GTPBP10, GPR37, MIR490, LOC154872, SPAM1, GRIP2, TMEM229A, ADORA2A, PIK3CG, LOC100506664, ZNF277, AASS,
ANKRD7, CCL26, LSM8, MIR592, DBF4, C22orf31, CADPS2, ZNRF3, LOC100652894, RFPL2, SUSD2, PDGFB, RNF148, RNF133, FEZF1, FEZF1-AS1, GRM8, SLC25A40, SRGAP3-AS3, SEMA3A, SLC26A5, NFE4, ARMC10, NAPEPLD, FBXL13,
DOCK4, ZNRF3-AS1, CBLL1, TSPAN12, PTPRZ1, LSMEM1, PNPLA8, LINC01004, GGT5, BCAP29, KMT2E-AS1, TFEC, LINC02903, CDCP1, EFCAB10, LINC00895, POT1, DNAJB9, APOBEC3F, APOBEC3D, POM121L9P, SERPIND1, THAP5, PI4KA, RFTN1,
SLC26A4, BCRP3, SLC26A4-AS1, POM121L10P, GRK3, NEFH, GGT1, SNAP29, LRRC17, FAM185A, RPL19P12, PSMC2, DNAJC2, PMPCB, DPY19L2P2, RELN, RPL13AP17, DUS4L, KMT2E, APOBEC3C, CCDC71L, LRRC75B, MAGI2-AS2, NAMPT, ZMAT5,
CABP7, DOCK4-AS1, TMEM191A, CLTCL1, TOP1P2, ORC5, SRPK2, CRKL, LOC100506489, PIWIL3, LINC00972, MDFIC, SEMA3D, POTEH, LOC100508046, LOC400879, OR11H1, ASCC2, CLDN5, CDC45, GPR85, SMIM30, UFD1, SAMTOR, TSRM,
THOC5, LOC388882, PRKAR2B, OXTR, PUS7, RSBN1L, TMEM60, MIR3910-1, MIR3910-2, RINT1, PHTF2, UQCR10, MIR3653, SNORD125, PMS2P9, LOC100505767, DTX2P1-UPK3BP1-PMS2P11, CSF2RB, MORC2, HBP1, IFNW1, IFNB1, LL22NC01-81G9.3, MIR185, TANGO2,
SRGAP3, TCN2, COG5, GPR22, LINC01311, SLC25A1, MORC2-AS1, GRAP2, TMEM168, ESS2, TSSK2, VIPR1, P2RX6, SLC7A4, AIFM3, SACK1F, NUP210, RHBDD3, LRRC74BNL, CAV3, EWSR1, NIPSNAP1, HRH1, C22orf39, PPP1R3A,
LZTR1, MIR4764, GSC2, ALK, RFPL3, TUG1, NFAM1, OSBP2, RFPL3S, MTMR3, MIR3618, MIR1306, BPIFC, LARGE1, DMC1, CX3CR1, MIR3666, MIR649, FOXP2, RASL10A, DGCR8, MIR3200, THAP7, THAP7-AS1, LOC339666,
RTCB, APOL5, TOP3B, EIF3IP1, GAS2L1, IMMP2L, P2RX6P, LRRC74B, PIK3IP1, SLC35E4, DUSP18, DSTNP4, RIMBP3B, TRANK1, APTR, SLC5A4, CSRNP1, TTC21A, PRAMENP, FLJ36000, LOC100130899, ARVCF, LOC100133039, EMID1, PTPN12,
XIRP1, FGL2, GORASP1, POM121L8P, LSM3, PACSIN2, LOC100132705, GGT2P, TMEM43, CHCHD4, LMCD1, DDX17, POM121L4P, LINC00312, SEPTIN5, GP1BB, SEPT5-GP1BB, RRP7A, SERHL, TRAPPC12, HSCB, LYZL4, MIR1-2, MIR133A1, CCDC117,
BCRP2, POLDIP3, XPC, HIRA, KLHL40, HHATL, MRPL40, METTL6, DPYSL5, RRP7BP, GNB1L, TXNRD2, PITPNB, IFNA21, ARHGAP8, MOBP, CYB5R3, ATP5MGL, RTN4R, PATZ1, IGLC1, RTL10, PRR5-ARHGAP8, MGC15705, LINC01521,
XBP1, RNU12, HORMAD2, MIR3667, RANBP1, UPK3A, SIRAL2, EIF4ENIF1, WNT7B, NAGA, CCDC146, LOC100286925, RBFOX2, TRMT2A, YPEL1, SEC22C, TBX1, DRG1, COMT, PPM1F, FBXO7, MIR4761, EP300, SERHL2, DGCR2,
NDUFA6-DT, ZDHHC8, LOC284865, LINC00896, A4GALT, LOC388849, MIR1286, MIR3667HG, CHEK2, CYP2D6

Gene set: NCI-H2228
disease: adenocarcinoma; non-small cell lung cancer (Cell Line Ontology, CLO_0008067)
